# blepharophimosis-impaired intellectual development syndrome

Organism: Homo sapiens
Source: GenCC gene-disease validity submissions

Genes (1):
- SMARCA2 (SWI/SNF related BAF chromatin remodeling complex subunit ATPase 2): strong (autosomal dominant, PanelApp Australia) PMID:26468571 PMID:32694869; supportive (autosomal dominant, Orphanet) PMID:32694869

Identifier: MONDO:0859139
